# Marfan syndrome

Organism: Rattus norvegicus
Source: Alliance of Genome Resources disease annotations
Evidence codes: IEA electronic annotation

A connective tissue disease that is characterized by tall stature, elongated extremities, mitral valve prolapse, aortic dilatation, aortic dissection, and subluxation of the lens.

Associated genes (17):
- Acvr2a (activin A receptor type 2A): implicated via orthology, IEA based on daf-4 (Cel)
- Acvr2b (activin A receptor type 2B): implicated via orthology, IEA based on daf-4 (Cel)
- Bmp2 (bone morphogenetic protein 2): implicated via orthology, IEA based on dbl-1 (Cel)
- Bmp4 (bone morphogenetic protein 4): implicated via orthology, IEA based on dbl-1 (Cel)
- Bmp5 (bone morphogenetic protein 5): implicated via orthology, IEA based on dbl-1 (Cel)
- Bmp6 (bone morphogenetic protein 6): implicated via orthology, IEA based on dbl-1 (Cel)
- Bmp7 (bone morphogenetic protein 7): implicated via orthology, IEA based on dbl-1 (Cel)
- Fbn1 (fibrillin 1): implicated via orthology, IEA based on FBN1 (Hsa), Fbn1 (Mmu), fbn1 (Dre), mua-3 (Cel); IEA based on FBN1 (Hsa)
- Fbn2 (fibrillin 2): implicated via orthology, IEA based on fbn3 (Dre), mua-3 (Cel)
- Matn3 (matrilin 3): implicated via orthology, IEA based on mua-3 (Cel)
- Mmp12 (matrix metallopeptidase 12): marker via orthology, IEA based on MMP12 (Hsa)
- Mmp14 (matrix metallopeptidase 14): marker via orthology, IEA based on MMP14 (Hsa)
- Mmp2 (matrix metallopeptidase 2): marker via orthology, IEA based on MMP2 (Hsa)
- Mus81 (MUS81 structure-specific endonuclease subunit): implicated via orthology, IEA based on Mus81 (Mmu)
- Ski (Ski proto-oncogene): implicated via orthology, IEA based on SKI (Hsa)
- Tgfbr2 (transforming growth factor, beta receptor 2): implicated via orthology, IEA based on TGFBR2 (Hsa); IEA based on daf-4 (Cel)
- Timp2 (TIMP metallopeptidase inhibitor 2): marker via orthology, IEA based on TIMP2 (Hsa)

Further genes annotated to more specific terms (8):
- Tgfbr1 (transforming growth factor, beta receptor 1)
- Smad2 (SMAD family member 2)
- Med12 (mediator complex subunit 12)
- Smad3 (SMAD family member 3)
- Ormdl2 (ORMDL sphingolipid biosynthesis regulator 2)
- Ormdl3 (ORMDL sphingolipid biosynthesis regulator 3)
- Tgfb3 (transforming growth factor, beta 3)
- Tgfb2 (transforming growth factor, beta 2)

Identifier: DOID:14323
Synonyms: Marfan's syndrome; Marfans syndrome; Marfan syndrome, type I; MFS; MFS1
Parent terms: is a bone development disease; is a congenital heart disease; is a syndrome; is a aortic disease; is a eye disease; is a genetic disease; is a Multiple Abnormalities
Child terms with annotated genes: Loeys-Dietz syndrome (8); syndromic X-linked intellectual disorder Lujan-Fryns-type (1)
